Organism: Homo sapiens
Source: Harmonizome dataset GWASdb SNP-Phenotype Associations
Set type: phenotype
Association: gene-phenotype associations by manual GWAS curation
Measurement: genetic association by data aggregation from genome-wide association and other genetic association studies

Genes (365):
HLA-DRA, IL23R, STAT4, TSBP1, LPP, ATG16L1, NOTCH4, TNXB, BLTP1, OTUD3, ATXN2, ITGAM, HLA-DPA1, ERBB3, BAG6, TAP2, MCCD1, CARINH, HLA-F-AS1, EHMT2, CLEC16A, HLA-DMB, C2, NAA25, CD58,
NKX2-3, ETS1, CTSH, HLA-DQA2, HLA-DQB2, HLA-DRB4, IL13, EVI5, TAGAP, ZGPAT, CFB, TRAF1, TNFRSF1A, TNFSF14, AHI1, TNPO3, LACC1, BTNL2, PUS10, TNIP1, HLA-DQA1, TNFAIP3, GSDMB, CEP43, MST1,
MMEL1, BACH2, GLIS3, ANKRD55, CD86, SIRPG, IL2RA, HLA-DMA, CCR6, CD69, IFIH1, PRKD2, CYP24A1, METTL1, CDSN, PSORS1C1, POU5F1, CTLA4, CBLB, STAT3, SP140, PTPN2, TNFSF15, TCF19, SLC30A7,
KIF1B, BANK1, RNF5, BRD2, NCOA5, SPRED2, PPT2, CDKAL1, ZMIZ1, STAT2, LOC100506459, ITLN1, JAZF1, INAVA, ATXN2L, AGAP2, HORMAD2, SBNO2, DHX16, ICOSLG, AGER, TIMMDC1, MALT1, CD247, CD6,
IGF2, PHRF1, DKKL1, MAPK1, ZNF767P, SKAP2, ICOS, RNASEL, HLA-DPB1, PXK, PLEK, PVT1, ARHGAP31, CD40, CLECL1, CD226, SPATA2, MPV17L2, MERTK, C6orf15, ADAD1, SLC15A2, UBASH3A, BATF, CIMAP1B,
IL7R, CTNNA3, MLANA, ZFP90, LOC100506047, SLC44A4, IL17REL, MACIR, FAM107A, HLA-F, RPS6KB1, KCNMA1, ZBTB46, MANBA, SOX5, PRRC2A, HSPA1L, WHR1, MGAT5, EPS15L1, SKIC2, HCG22, HACE1, PRKRA, SPEF2,
LOC100294145, NELFE, SAE1, AK5, SUMF1, MSH5, MPHOSPH9, MYNN, SNHG28, TMEM39A, CLSTN2, SYK, GRB10, ARHGEF10, GPC5, PVR, ZNF433, KIF21B, VAV2, TRIM31, KANK1, MUCL3, LINC01551, ASAP1, PDZRN4,
CSMD1, LEKR1, NDFIP1, DNAJB11, RAPGEF5, RPL5, RREB1, RELN, FCRL3, NRXN1, MOG, C1GALT1, ALPK2, TRIM2, EGFL6, CHST12, PLCL2, NLRP11, CARMIL1, SLC24A3, TIAM1, TOGARAM2, TLL1, PCSK5, YWHAG,
MET, AXDND1, OPCML, TG, KPNB1, IL12A, LOC100506023, NCKAP5, GPR75-ASB3, SAMD12, VTI1A, POPDC3, POU2F3, FHIT, DDX39B, IMMP2L, HSDL1, ETV6, CDH18, PCDH7, DYSF, DIPK1A, ELMO1, ERBB4, PHACTR2,
HS6ST3, TRIM10, HDAC9, SDCBP2, NXN, TBC1D4, CLDN14, RNF213, PARD3B, TNKS, SMAD3, EFNA5, APBB1IP, MCTP2, CNDP2, GRM7, DGKQ, DPPA2, PKIA, HEMK1, RBMS3, CCHCR1, MAML3, GATC, CYFIP1,
NKAIN2, ALDH1A2, EVA1A, HSD17B2, CD300A, ZNF423, NSD1, CASK, COL27A1, SLIT3, NPHS2, DENND1A, ERG, TGFBR3, LRRC4C, PSORS1C2, ANKRD26P3, GRIK1, NRG1, GALNT17, CTNND2, STX8, E2F5, MAGEB10, TNP2,
RBFOX1, TRAPPC9, ST6GALNAC3, LOC388210, CACNA2D1, CPVL, MUC22, PTCHD1-AS, CPE, KSR2, ARHGEF12, CADM2, MUC21, SYN3, ZBTB20, CRACD, CPNE4, AACS, RIN2, BABAM2, ARHGEF3, TRIM26, ASB3, APOM, DNAAF4,
A2ML1, PLXNA2, CNTN6, ROBO2, OSBP2, NCF4, IL6, EPHA6, SFSWAP, LOC158435, RPS6KA1, ARHGAP17, PPP3CA, ZFP69, IL7, RAB3B, HNRNPLL, RRP1B, ALK, ARMC9, GFI1, AGBL1, KDM4C, TSPAN16, IRAK2,
GRIK4, GIMAP1-GIMAP5, DSCAML1, NOL10, TENM4, CENPM, AGPAT1, CHODL, RSPO2, NPAS3, C1QB, SUSD3, DOCK2, SORBS2, CADPS2, FBXO32, USP8, HPGDS, DNM3, LRRK1, UNC5B, PTGER3, CTNNA2, ICAM3, PDZD2,
CDH11, TTYH2, IL12RB2, HAPLN1, COL25A1, PAK5, TAFA1, MXD1, HDGFL3, DIAPH1, CYB5B, LOC440600, KLRB1, DSCAM, STK39

Set: sclerotic forearm bones
Link: http://jjwanglab.org/gwasdb/gwasdb2/gwasdb2/go_trait/HP:0003967
